Organism: Homo sapiens
Source: DSigDB
Evidence: ChEMBL activity

Targets (4):
- ALDH1A1 (aldehyde dehydrogenase 1 family member A1): Potency 14125.4 nM
- EHMT2 (euchromatic histone lysine methyltransferase 2): Potency 3548.1 nM
- HPGD (15-hydroxyprostaglandin dehydrogenase): Potency 15848.9 nM
- MAPT (microtubule associated protein tau): Potency 14125.4 nM

Compound: Carnosic acid
